Gene set: Regulation of Calcium Ion Import (GO:0090279)
Species: Homo sapiens
Database: Enrichr library GO Biological Process 2026
Set type: genes annotated to a Gene Ontology biological process
Resource: http://www.geneontology.org/

Genes (22):
CAV3, CCL2, CCL3, CTNNB1, CXCL12, EGF, EPPIN, FCRL3, FYN, KCNN4, LGALS3, PDGFB, PDGFRB, PKD2, PLN, PLPP4, PRNP, SEMG1, SLC30A1, SLN, STC1, WNK3
